GO term: protein kinase CK2 complex
Species: Xenopus laevis
Database: Gene Ontology annotations
Description: A protein complex that possesses protein serine/threonine kinase activity, and contains two catalytic alpha subunits and two regulatory beta subunits. Protein kinase CK2 complexes are found in nearly every subcellular compartment, and can phosphorylate many protein substrates in addition to casein.
Identifier: GO:0005956
Synonyms: casein kinase II complex
Parent terms: is a intracellular protein-containing complex; is a serine/threonine protein kinase complex
Aspect: cellular component
Evidence codes: IEA electronic annotation

Genes annotated directly (1):
- csnk2b.S (casein kinase 2 beta S homeolog): part of, IEA
